# spindle midzone (GO:0051233)

Organism: Caenorhabditis elegans
Source: WormEnrichr library GO Cellular Component GeneRIF Predicted zscore
Set type: genes predicted for the term from their co-expression with genes already linked to it

Genes (200):
gln-6, mut-7, ccr-4, wdr-5.3, hcp-2, T07C4.3, rif-1.1, gla-3, hcf-1, rod-1, emb-5, kle-2, athp-2, snpc-4, dna-2, npp-10, him-1, npp-6, rga-3, swsn-2.2, pole-1, him-17, Y57A10A.31, T19H12.2, msh-6,
gon-4, efl-1, set-9, phf-10, pold-1, W06B4.1, hrpf-2, memi-3, smc-6, drsh-1, tim-1, bub-3, apc-17, Y119C1A.1, mei-1, hat-1, dnsn-1, nos-1, brf-1, glp-1, smgl-2, sas-1, plk-1, icp-1, smc-3,
C49F5.6, nemp-1, ifet-1, set-21, tlk-1, mcm-10, F31F6.3, Y53F4B.9, hcp-1, ced-9, ulp-2, capg-1, sep-1, lem-4, gsox-1, F46B6.5, cdt-2, cfp-1, mip-2, chk-1, rcor-1, pqn-59, npp-14, zyg-12, hrde-1,
sumv-1, athp-1, T19B4.5, sinh-1, lin-54, msh-2, hcp-6, glh-3, aspm-1, dscc-1, kin-4, cul-2, daf-18, scc-3, nasp-2, zyg-9, mcm-3, imb-3, mcm-4, mcm-7, citk-2, zen-4, mbtr-1, ect-2, act-2,
bltp-2, hpo-40, mip-1, dsh-2, rnp-8, npp-7, ppm-1.D, skp-1, npp-8, mcd-1, cdk-1, ani-1, mat-1, cdl-1, unc-71, aptf-3, isw-1, brc-1, wago-1, swsn-7, pcmd-1, meg-4, ctf-4, memi-2, pola-1,
sqv-5, rad-51, Y14H12B.2, orc-1, lex-1, cbd-1, orc-4, cye-1, smc-4, Y77E11A.7, cdc-5L, F33E11.3, cdk-2, sftb-1, rfc-3, wee-1.3, C50B6.3, pcn-1, par-3, Y48G1C.8, npp-3, sin-3, nefr-1, H04D03.2, arid-1,
mel-28, snpc-1.2, nmy-2, mex-1, hcp-4, klp-18, scc-1, W03C9.2, C50F2.2, mes-4, npp-5, ergo-1, mcm-2, klp-19, sup-17, pig-1, trcs-2, fcd-2, C08F8.3, cpb-3, xpo-1, ccep-97, cyk-4, imb-2, zwl-1,
mlh-1, K12D12.5, mre-11, ari-1.4, tba-1, gld-3, rnr-1, hsr-9, spt-16, rict-1, ubr-5, ced-3, npp-21, tpxl-1, T24D1.2, W04A8.6, C32D5.10, lin-65, ztf-20, uba-2, unc-59, D1044.6, rae-1, top-2, memi-1
